Gene list: Human parechovirus 4 VP0
Species: Homo sapiens
Database: Enrichr library Virus-Host PPI P-HIPSTer 2020
Set type: human proteins that interact, or are predicted to interact, with a virus or viral protein
Resource: http://phipster.org/

Genes (21):
YWHAE, YWHAH, ATM, TUBB, SFN, B2M, YWHAG, BRCA1, CDK2, STAT3, YWHAZ, YWHAQ, NPM1, STAT1, APP, YWHAB, FN1, GRB2, SRC, TUBA1A, ESR1
